decreased galactose level in cell surface glycoprotein glycan
Schizosaccharomyces pombe, PomBase single-locus phenotype annotations

A phenotype in which the glycan moiety of a glycoprotein found at the cell surface contains a lower amount of galactose residues than normal. In wild-type cells, glycoprotein glycans contain mannose and galactose residues in a 1:1.2 ratio, and the galactose residues are connected by alpha-1,2 linkages.

Identifier: FYPO:0006807
Synonyms: decreased galactose level in glycoprotein glycan at cell surface; decreased level of alpha 1,2-linked galactose residues in cell surface glycoprotein glycan; reduced galactose level in cell surface glycoprotein glycan
Parent terms: is a decreased galactose level in glycoprotein glycan

Genes whose perturbation gives this phenotype (2):
- gmh3 (alpha-1,2-galactosyltransferase Gmh3): gmh3::ura4+ (disruption, Not assayed or wild type, cell growth assay) PMID:9839953
- gma12 (Golgi alpha-1,2-galactosyltransferase Gma12): gma12::ura4+ (disruption, Not assayed or wild type, cell growth assay) PMID:9839953
